microRNA set: GO0000447 endonucleolytic cleavage in tricistronic rrna transcript
Species: Homo sapiens
Database: miEAA, miRWalk GO mature

microRNAs (18):
hsa-miR-769-3p hsa-let-7a-5p hsa-miR-132-3p hsa-miR-17-5p hsa-miR-615-3p hsa-miR-16-5p hsa-miR-24-3p hsa-let-7e-5p hsa-let-7b-5p hsa-miR-98-5p hsa-miR-3200-3p hsa-miR-25-3p hsa-miR-30a-5p hsa-miR-186-5p hsa-miR-22-3p hsa-miR-1227-3p hsa-miR-1276 hsa-miR-107
